Organism: Bos taurus
Source: Gene Ontology annotations
Aspect: biological process
Evidence codes: IDA direct assay

Genes annotated directly (1):
- HMGB1 (high mobility group box 1): involved in, IDA PMID:17417641

Further genes annotated to more specific terms (1):
IRF8

GO term: plasmacytoid dendritic cell activation
A change in the morphology or behavior of a plasmacytoid dendritic cell resulting from exposure to an activating factor such as a cellular or soluble ligand.
Identifier: GO:0002270
Parent terms: is a leukocyte activation
Child terms with annotated genes: plasmacytoid dendritic cell differentiation (1)
